Relations of Homo sapiens PAF1 in MSigDB transcription factor motif sets, through Pathway Commons

PAF1 has its expression controlled by ELK1; JUN; NR3C1; SP1; TCF3.